Set: Oxytetracycline
Species: Homo sapiens
Database: Harmonizome dataset CTD Gene-Chemical Interactions
Description: A tetracycline used for treatment of infections caused by a variety of Gram positive and Gram negative microorganisms including Mycoplasma pneumoniae, Pasteurella pestis, Escherichia coli, Haemophilus influenzae (respiratory infections), and Diplococcus pneumoniae. (Chemical Entities of Biological Interest Ontology, CHEBI_27701)
Link: http://ctdbase.org/detail.go?type=chem&acc=D010118
Set type: chemical
Association: gene-chemical associations by manual literature curation
Measurement: association by literature curation

Genes (9):
CCL4 VEGFA IL6R CCL2 SLC22A6 CCL5 CCL3 CXCL8 SLC22A7
